# RESPIRATORY INFECTIONS, RECURRENT, AND FAILURE TO THRIVE WITH OR WITHOUT DIARRHEA

Organism: Rattus norvegicus
Source: Rat Genome Database disease ontology annotations
Evidence codes: ISO sequence orthology

This disease is characterized by neonatal onset of chronic cough, episodic wheezing, recurrent lower respiratory tract infections, chronic diarrhea, and failure to thrive. Despite the resemblance to cystic fibrosis, these patients have normal sweat chloride and pancreatic elastase tests.

Genes annotated directly (1):
- Agr2 (anterior gradient 2, protein disulphide isomerase family member): ISO from OMIM; ISO from ClinVar PMID:25741868

Identifier: DOID:9005186
Synonyms: AGR2-RELATED CONDITION; RIFTD
Parent terms: is a diarrhea; is a Respiratory Tract Infections
